Top 500 down genes for SARS-CoV-2 infection in Mesocricetus auratus hamster blood Day 2 from GSE162208
Homo sapiens, Enrichr library COVID-19 Related Gene Sets 2021

Study: GSE162208
Set type: gene sets from coronavirus studies: infection signatures, host interactors and screen hits
Resource: https://maayanlab.cloud/covid19/

Genes (405):
AARS2, ABCA3, ABCA9, ABCB8, ACACB, ACTR8, ADAMTS14, AFAP1, AGO1, AHDC1, AIFM2, ALCAM, ALDH1A2, ALG9, AMIGO1, AMPD2, ANAPC7, ANKRD10, ANKRD28, APEX1, ARHGAP31, ARHGEF40, ARMC5, ASAH2, ASAP2,
ATL1, ATOSA, B3GNT7, BAHCC1, BAIAP2, BICD2, BIVM, BTNL9, CA7, CALHM2, CAMK2G, CAMKK2, CARMIL3, CASTOR2, CBFA2T3, CBR3, CCNQ, CCNY, CCR6, CD109, CD180, CD276, CDH17, CDON, CEBPA,
CEBPZ, CEP250, CETN2, CFAP73, CGNL1, CHL1, CLIP2, CLSTN1, CLUH, COG6, COL5A1, CPED1, CPNE7, CRLS1, CSPG4, CTNND1, CTSW, CX3CR1, CYP2U1, DAG1, DAGLA, DDR1, DDX54, DDX55, DELE1,
DHX35, DNAJB13, DNAJC3, DTX4, DUSP22, DUSP3, EHBP1, EHD2, EIF3B, EIF4B, EIF4G1, ELAC2, EMC10, EML3, EMP1, ENDOV, ENTPD4, EOMES, ERCC6, ERMP1, ESPN, EXOSC7, EXT2, EXTL3, FADS1,
FAM151B, FAM185A, FASTK, FASTKD4, FBXL19, FBXO31, FCER2, FCN1, FDPS, FKBP14, FKBP4, FLT3, FMN1, FMNL3, FRMD6, G3BP1, GABBR2, GAL, GALNT11, GEMIN5, GFER, GGT5, GLT8D1, GMPS, GNL3,
GNPTAB, GOLIM4, GPAM, GPR157, GPRC5D, GPSM1, GPX3, GRB14, GSE1, GSPT1, GSTM3, GTF2IRD2, HCN2, HEPACAM, HGSNAT, HIP1R, HNRNPR, HSPA9, ID3, IFT57, IGF2BP2, IL2RB, IMMT, IMPACT, IMPDH1,
INTS3, IRF4, IRGQ, ISM1, IVD, IZUMO4, KCNC1, KCNQ1, KCTD15, KDF1, KDM2B, KDSR, KIF13A, KIF16B, KIFC3, KLHL13, KLHL17, KLHL7, KLRG1, KLRK1, KRT19, KSR1, LIG4, LIPT2, LLGL2,
LPCAT1, LPL, LRMDA, LRRN3, LTBP4, LUZP1, LZTS2, LZTS3, MAD1L1, MAMDC2, MAN1C1, MAOA, MARVELD1, MAST2, MAZ, MBD3, MBTPS1, ME1, MEGF8, MET, METRN, MEX3B, MFGE8, MFHAS1, MFSD8,
MIB2, MIEF2, MIF4GD, MN1, MNS1, MRC1, MRPS27, MRTFB, MTCL2, MTO1, MTR, MYO1E, MYO7A, NAGLU, NAP1L4, NAT10, NCR1, NDST1, NEK9, NEURL4, NF2, NFIC, NKAPL, NME3, NOL10,
NOL4L, NOM1, NOSTRIN, NPEPL1, NSMAF, NSUN2, NT5M, NUBP1, NUCKS1, NUDC, NUP188, OLFM1, OPA3, P4HA1, PABPC4, PDCD11, PDGFA, PDGFRB, PDP2, PDXP, PEAK1, PES1, PGAP3, PHLDA1, PHLPP1,
PIGP, PIK3C2B, PIK3R2, PKP2, PKP3, PLCB1, PLCE1, PLEKHA5, PLEKHG1, PLEKHG5, PLOD3, PLPP5, PLXNA1, PLXND1, POFUT2, POFUT4, POLR1C, POLR3D, POMGNT1, POMT2, PPM1L, PPP1R12C, PPP1R16A, PPP1R3E, PPP5C,
PRKAR2A, PRKCSH, PRKD3, PRMT1, PRPF19, PSMG1, PTK7, PTPRF, PTPRO, PUS1, PYGB, PYGO2, PYURF, RAB12, RAPGEF2, RARG, RASA4, RBM12B, RBM19, RCAN1, RCC2, RCL1, RFTN1, RHOBTB1, RIOX2,
RMDN3, RND3, RPS6KA2, RPS6KA5, RPUSD4, RTL6, RYR3, SAMD3, SARS2, SDCCAG8, SETD1A, SFI1, SGSH, SH2D2A, SH3BP5, SH3TC1, SHISA8, SHMT2, SIGIRR, SLC12A7, SLC17A9, SLC27A1, SLC2A13, SLC2A8, SLC39A7,
SLC6A7, SLC7A1, SLCO3A1, SLCO4A1, SMARCC1, SMYD2, SNX30, SNX8, SOX13, SPAG4, SPECC1L, SPRY1, SPRYD4, ST3GAL3, STX2, SUFU, SUGP2, SUMF2, SUN1, SYNCRIP, SYNGAP1, TAOK2, TBC1D16, TBL3, TBX21,
TCF19, TET3, TFAP4, THAP3, THBS3, TIAM1, TIMM13, TMC6, TMEM109, TMEM119, TMEM147, TMEM17, TMEM236, TMPPE, TMPRSS9, TNFRSF13B, TNFRSF25, TNK2, TOMM40, TRIM44, TRIM65, TRMT2A, TRMT44, TRPC1, TSPYL2,
TTC28, TUSC1, TVP23A, TWNK, TXNDC16, UGT1A1, ULK4, USP36, USP6NL, VAT1, VAV2, VIPR2, VKORC1L1, VPS8, VWA7, WDR4, WDR6, WDTC1, WLS, XPO5, YIPF2, ZAN, ZBTB4, ZC3H12D, ZNF146,
ZNF219, ZNF22, ZNF316, ZNF608, ZSCAN26
